Organism: Homo sapiens
Source: DisGeNET, all sources
Class: Disease or Syndrome

Score below 0.1, mostly text-mined (8):
TP53, ZNF143, ZNF629, ZNF44, ZNF436, ZNF501, ZNF569, ZNF763

Disease: Foot Diseases
UMLS: C0016510
